MP:0000564 syndactyly
Mus musculus, Enrichr library MGI Mammalian Phenotype 2017

Set type: genes associated with a phenotype

Genes (57):
- Sfn (stratifin)
- Gas1 (growth arrest specific 1)
- Fmn1 (formin 1)
- Hoxa13 (homeobox A13)
- Smoc1 (SPARC related modular calcium binding 1)
- Rdh10 (retinol dehydrogenase 10 (all-trans))
- Lrp4 (low density lipoprotein receptor-related protein 4)
- Hoxd13 (homeobox D13)
- Grem1 (gremlin 1, DAN family BMP antagonist)
- Pcsk5 (proprotein convertase subtilisin/kexin type 5)
- Fras1 (Fraser extracellular matrix complex subunit 1)
- Fbn2 (fibrillin 2)
- Col1a1 (collagen, type I, alpha 1)
- Ptch1 (patched 1)
- Pax1 (paired box 1)
- Sc5d (sterol-C5-desaturase)
- Kif7 (kinesin family member 7)
- Lama5 (laminin, alpha 5)
- Adamts5 (ADAM metallopeptidase with thrombospondin type 1 motif 5)
- Myo10 (myosin X)
- Lbr (lamin B receptor)
- Zeb1 (zinc finger E-box binding homeobox 1)
- Dlx6 (distal-less homeobox 6)
- Dlx5 (distal-less homeobox 5)
- Adamts20 (ADAM metallopeptidase with thrombospondin type 1 motif 20)
- Bhlha9 (basic helix-loop-helix family, member a9)
- En1 (engrailed 1)
- Dad1 (defender against cell death 1)
- Irf6 (interferon regulatory factor 6)
- Fgf8 (fibroblast growth factor 8)
- Sfrp2 (secreted frizzled-related protein 2)
- Lmbr1 (limb region 1)
- Sp6 (trans-acting transcription factor 6)
- Nubp1 (nucleotide binding protein 1)
- Pcnt (pericentrin (kendrin))
- Frem2 (Fras1 related extracellular matrix protein 2)
- Asph (aspartate-beta-hydroxylase)
- Nos3 (nitric oxide synthase 3, endothelial cell)
- Dkk1 (dickkopf WNT signaling pathway inhibitor 1)
- Rfng (RFNG O-fucosylpeptide 3-beta-N-acetylglucosaminyltransferase)
- Wnt5a (WNT family member 5A)
- Cyp51 (cytochrome P450, family 51)
- Gja1 (gap junction protein, alpha 1)
- Dhcr7 (7-dehydrocholesterol reductase)
- Frem1 (Fras1 related extracellular matrix protein 1)
- Grhl2 (grainyhead like transcription factor 2)
- Chuk (conserved helix-loop-helix ubiquitous kinase)
- Jag2 (jagged 2)
- Sall1 (spalt like transcription factor 1)
- Grip1 (glutamate receptor interacting protein 1)
- Shh (sonic hedgehog signaling molecule)
- Tmem132a (transmembrane protein 132A)
- Tcf7 (transcription factor 7, T cell specific)
- Dync2h1 (dynein cytoplasmic 2 heavy chain 1)
- Rspo2 (R-spondin 2)
- Crim1 (cysteine rich transmembrane BMP regulator 1)
- Fgfr1 (fibroblast growth factor receptor 1)
